PMC3564263-msb201265-s10.xls-Down-regulated-ARHGAP12
Homo sapiens, Enrichr library Rummagene signatures

Study: PMC3564263
Set type: gene sets mined from supplementary tables of open-access papers
Resource: https://rummagene.com/

Labelled down (23):
- NEDD4L (NEDD4 like E3 ubiquitin protein ligase)
- TBL1XR1 (TBL1X/Y related 1)
- MTSS1 (MTSS I-BAR domain containing 1)
- LETMD1 (LETM1 domain containing 1)
- BTRC (beta-transducin repeat containing E3 ubiquitin protein ligase)
- HSPA4 (heat shock protein family A (Hsp70) member 4)
- GPD2 (glycerol-3-phosphate dehydrogenase 2)
- SEMA4B (semaphorin 4B)
- SP1 (Sp1 transcription factor)
- DNMT3B (DNA methyltransferase 3 beta)
- SATB1 (SATB homeobox 1)
- GIT2 (GIT ArfGAP 2)
- FGFR2 (fibroblast growth factor receptor 2)
- RBM39 (RNA binding motif protein 39)
- RANBP2 (RAN binding protein 2)
- UCK2 (uridine-cytidine kinase 2)
- GSPT1 (G1 to S phase transition 1)
- SLC12A7 (solute carrier family 12 member 7)
- CNN3 (calponin 3)
- NUCKS1 (nuclear casein kinase and cyclin dependent kinase substrate 1)
- POU2F3 (POU class 2 homeobox 3)
- FASN (fatty acid synthase)
- STK38 (serine/threonine kinase 38)
